Organism: Caenorhabditis elegans
Source: WormBase anatomy annotations

Genes expressed here (9):
- egl-18 (Putative transcription factor egl-18): WBPaper00004833
- elt-6 (Transcription factor elt-6): WBPaper00004833
- hcp-3 (Histone H3-like centromeric protein hcp-3): uncertain, WBPaper00005281
- hlh-16 (BHLH domain-containing protein): WBPaper00046940
- hlh-2 (Helix-loop-helix protein hlh-2): WBPaper00046940
- ngn-1 (Helix-loop-helix protein ngn-1): WBPaper00062169
- nhr-2 (Nuclear hormone receptor family member nhr-2): uncertain, WBPaper00002779
- sys-1 (Beta-catenin homolog sys-1): WBPaper00046940
- ten-1 (EGF-like domain-containing protein;Teneurin-1;Tox-GHH domain-containing protein): WBPaper00025239

Genes expressed here: WBPaper00040986 (4):
F21D5.9, nhr-23, myrf-2, R144.3

Structure: ABplpapaap
embryonic cell
Identifier: WBbt:0006403
Parent terms: is a embryonic cell
